# Dementia

Organism: Homo sapiens
Source: Enrichr library GeDiPNet 2023
Set type: genes associated with a disease
Resource: http://gedipnet.bicnirrh.res.in/

Genes (156):
A2M, AARS2, ABCD1, ADA2, ADH1C, ALDH18A1, AMN, APOE, APP, APTX, ARSA, ASAH1, ATN1, ATP13A2, ATP6V0A2, ATP6V1A, ATP6V1E1, ATP7B, ATXN10, ATXN2, ATXN3, ATXN8OS, C19orf12, C9orf72, CERS1,
CHMP2B, CISD2, CLN3, CLN6, CNTNAP2, COL4A1, CP, CSF1R, CST3, CSTB, CTSF, CUBN, CYP27A1, DCTN1, DGUOK, DNAJC13, DNAJC5, DNM1L, DNMT1, EIF4G1, EPM2A, ERCC8, FBXO7, FMR1, FTL,
FUS, GBA1, GBA2, GBE1, GIGYF2, GLUD2, GM2A, GRN, HEXA, HFE, HLA-DQB1, HTRA1, HTT, IRF2BPL, IRF6, ITM2B, JPH3, KCTD7, LRRK2, MAPT, MATR3, MBTPS2, MECP2, MMACHC, MPO,
MT-ATP6, MT-CO1, MT-CO2, MT-CO3, MT-CYB, MT-ND1, MT-ND5, MT-ND6, MT-TC, MT-TE, MT-TF, MT-TK, MT-TL1, MT-TQ, MT-TS1, MT-TS2, MT-TV, MT-TW, NAGLU, NDP, NECTIN2, NHLRC1, NOS3, NOTCH3, NPC1,
NPC2, NR4A2, OPA1, OSBPL1A, PANK2, PDGFB, PINK1, PLAU, PNPLA6, POLG, PPP2R2B, PRDM8, PRDX1, PRICKLE1, PRNP, PSAP, PSEN1, PSEN2, RASGRF2, RNF216, ROGDI, RRM2B, SCARB2, SDHA, SDHAF1,
SDHB, SDHD, SERPINI1, SLC13A5, SLC2A3, SLC6A3, SLC9A8, SMOX, SNCA, SNCAIP, SNCB, SPAST, SPG21, SYK, TBP, TIMM8A, TMEM106B, TREM2, TREX1, TRPM7, TTR, TUBB4A, TWNK, TYMP, TYROBP,
VCP, VPS13C, VPS35, WDR45, WFS1, XPR1
